# sp2

Organism: Homo sapiens
Source: Harmonizome dataset GeneRIF Biological Term Annotations
Set type: biological term
Association: gene-biological term associations from literature-supported statements describing functions of genes
Measurement: association by literature curation

Sp2 transcription factor. This gene encodes a member of the Sp subfamily of Sp/XKLF transcription factors. Sp family proteins are sequence-specific DNA-binding proteins characterized by an amino-terminal trans-activation domain and three carboxy-terminal zinc finger motifs. This protein contains the least conserved DNA-binding domain within the Sp subfamily of proteins, and its DNA sequence specificity differs from the other Sp proteins. It localizes primarily within subnuclear foci associated with the nuclear matrix, and can activate or in some cases repress expression from different promoters. [provided by RefSeq, Jul 2008] (NCBI Entrez Gene Database, 6668)

Genes (3):
MIR638, SOCS1, SP2
